NONHSAG030279
Homo sapiens, miEAA, NPInter mature

microRNAs (4):
- hsa-miR-299-3p
- hsa-miR-485-3p
- hsa-miR-494-3p
- hsa-miR-6884-5p
